Gene set: Gestational trophoblastic disease
Species: Homo sapiens
Database: Enrichr library DisGeNET
Set type: genes associated with a disease
Resource: https://www.disgenet.org

Genes (33):
- H19 (H19 imprinted maternally expressed transcript)
- RASSF1 (Ras association domain family member 1)
- NANOG (Nanog homeobox)
- KIF7 (kinesin family member 7)
- SRY (sex determining region Y)
- PPARG (peroxisome proliferator activated receptor gamma)
- AKIRIN2 (akirin 2)
- NLRP7 (NLR family pyrin domain containing 7)
- IGF2 (insulin like growth factor 2)
- MCL1 (MCL1 apoptosis regulator, BCL2 family member)
- ERBB4 (erb-b2 receptor tyrosine kinase 4)
- EGFR (epidermal growth factor receptor)
- PSG2 (pregnancy specific beta-1-glycoprotein 2)
- PAK2 (p21 (RAC1) activated kinase 2)
- STAT3 (signal transducer and activator of transcription 3)
- PPP1R13B (protein phosphatase 1 regulatory subunit 13B)
- PAK1 (p21 (RAC1) activated kinase 1)
- RFC2 (replication factor C subunit 2)
- MIR525 (microRNA 525)
- ERBB3 (erb-b2 receptor tyrosine kinase 3)
- MIR518B (microRNA 518b)
- ZBTB7A (zinc finger and BTB domain containing 7A)
- DAB2 (DAB adaptor protein 2)
- DOC2A (double C2 domain alpha)
- BCHE (butyrylcholinesterase)
- BCL2 (BCL2 apoptosis regulator)
- PSG6 (pregnancy specific beta-1-glycoprotein 6)
- ERV3-1 (endogenous retrovirus group 3 member 1, envelope)
- CDKN1C (cyclin dependent kinase inhibitor 1C)
- ERVW-1 (endogenous retrovirus group W member 1, envelope)
- POU5F1 (POU class 5 homeobox 1)
- TNF (tumor necrosis factor)
- TP53 (tumor protein p53)
